Organism: Drosophila melanogaster
Source: Alliance of Genome Resources curated wild-type expression

Genes expressed here (3):
- nub (nubbin): (embryonic stage 13, RNA in situ) PMID:1685891; (embryonic stage 12, RNA in situ) PMID:1685891
- pdm2 (POU domain protein 2): (embryonic stage 13, RNA in situ) PMID:1685891; (embryonic stage 12, RNA in situ) PMID:1685891
- ham (hamlet): (embryonic stage 12, immunohistochemistry) PMID:12193790; (embryonic stage 13, immunohistochemistry) PMID:12193790; 2 more

Structure: embryonic thoracic lateral sensory organ precursor cluster
Any embryonic lateral sensory organ precursor cluster (FBbt:00059197) that is part of some thoracic segment (FBbt:00000016).
Identifier: FBbt:00001158
Parent terms: is a embryonic lateral sensory organ precursor cluster; part of embryonic thoracic segment
